19749795-SuppTable1
Homo sapiens, Harmonizome dataset GeneSigDB Published Gene Signatures

Study: PMID:19749795
Link: http://genesigdb.org/genesigdb/signaturedetail.jsp?signatureId=19749795-SuppTable1
Set type: PubMedID
Association: gene-PubMedID associations by PubMedID of publication reporting gene signature
Measurement: association by data aggregation

Genes (22):
- IFITM1 (interferon induced transmembrane protein 1)
- IFI44L (interferon induced protein 44 like)
- IFIT1 (interferon induced protein with tetratricopeptide repeats 1)
- TNFAIP2 (TNF alpha induced protein 2)
- LY6E (lymphocyte antigen 6 family member E)
- SOCS1 (suppressor of cytokine signaling 1)
- IFI44 (interferon induced protein 44)
- IFIT2 (interferon induced protein with tetratricopeptide repeats 2)
- MX1 (MX dynamin like GTPase 1)
- IRF7 (interferon regulatory factor 7)
- CCR7 (C-C motif chemokine receptor 7)
- FBXO32 (F-box protein 32)
- TRIM22 (tripartite motif containing 22)
- HCP5 (HLA complex P5)
- OASL (2'-5'-oligoadenylate synthetase like)
- RASSF4 (Ras association domain family member 4)
- TXNIP (thioredoxin interacting protein)
- PLEK (pleckstrin)
- HLA-F (major histocompatibility complex, class I, F)
- GSN (gelsolin)
- LAMP3 (lysosome associated membrane protein 3)
- IFI27 (interferon alpha inducible protein 27)
